# diacylglycerol diphosphate phosphatase activity

Organism: Escherichia coli K-12
Source: Gene Ontology annotations
Aspect: molecular function
Evidence codes: IEA electronic annotation

Catalysis of the reaction: a 1,2-diacyl-sn-glycerol 3-diphosphate + H2O = a 1,2-diacyl-sn-glycerol 3-phosphate + phosphate.

Genes annotated directly (1):
- pgpB (phosphatidylglycerophosphatase B): enables, IEA

Identifier: GO:0000810
Synonyms: DGPP phosphatase activity; DGPP phosphohydrolase activity; diacylglycerol pyrophosphate phosphatase activity
Parent terms: is a pyrophosphatase activity
